Cardiovirus Infections
Rattus norvegicus, Rat Genome Database disease ontology annotations

Infections caused by viruses of the genus CARDIOVIRUS, family PICORNAVIRIDAE.

Identifier: DOID:9004531
Synonyms: Cardiovirus infection; Cardiovirus infectious disease
Parent terms: is a Picornaviridae Infections
Evidence codes: IMP mutant phenotype; ISO sequence orthology

Genes annotated directly (9):
- Pde12 (phosphodiesterase 12): ISO from CTD PMID:26055709
- Il33 (interleukin 33): ISO PMID:18552204
- Tnf (tumor necrosis factor): ISO from CTD PMID:10609881
- Ifnar1<em2>: IMP PMID:27999109
- Ifnar1 (interferon alpha and beta receptor subunit 1): IMP PMID:27999109 | susceptibility, IMP PMID:27999109
- Ace2 (angiotensin converting enzyme 2): ISO PMID:19453650
- Eif2ak2 (eukaryotic translation initiation factor 2-alpha kinase 2): ISO PMID:21636578
- Rnasel (ribonuclease L): ISO PMID:21636578
- Ifnar1<em1>: IMP PMID:27999109
